Organism: Homo sapiens
Source: Harmonizome dataset ChEA Transcription Factor Binding Site Profiles
Set type: transcription factor binding site profile
Association: gene-transcription factor binding site profile associations from low-throughput or high-throughput transcription factor functional studies
Measurement: association by data aggregation

Genes (293):
AADAT, ABCA1, ABCC4, ACAT2, ACSL3, ACSM3, ADGRL2, ADK, ADSS2, AFAP1L2, AKAP8L, AMD1, ANLN, APLP2, ARHGAP32, ASAP2, ASCC2, ASPH, ASRGL1, ATAD2, ATMIN, ATP2B1, BARD1, BCCIP, BCL2L1,
BRD4, BRDT, BTBD1, C11orf68, C17orf58, C18orf54, C19orf48P, C1orf116, C1orf21, CALML4, CBLL1, CBLN2, CCDC34, CCL20, CCNA1, CCNA2, CCNE2, CDC25A, CDC42EP3, CDC45, CDC7, CDCA2, CDCA7L, CDCA8, CDK2,
CENPL, CENPN, CHRNA5, CIT, CITED2, CKAP2L, CLDN12, CMSS1, COBLL1, COXFA4L3, CP, CROT, CTBP1, CTPS1, CXCL8, CYP1A1, CYP2J2, DBI, DCAF6, DCK, DDC, DENND2B, DEPDC1, DEPDC1B, DHFR,
DHRS3, DNAJC12, DNAJC9, DNASE1, DNM1L, DSC2, DSCC1, DTL, E2F1, EDC3, EEFSEC, EFNB2, EHF, ERRFI1, FAM107B, FAM13A, FBXO38, FEN1, FGFR3, FKBP1A, FKBP5, FSTL1, GHR, GLRX2, GRAMD2A,
GRB10, GRHL2, GSR, GTF2H3, GUCY1A1, GULP1, H2AZ1, H2BC5, H4C3, HASPIN, HAT1, HERC3, HIPK2, HMOX1, HNRNPK, HPCAL4, HROB, HSPD1, HTR3B, IFT38, IQGAP3, IRS2, ISG15, ITGAV, JAG1,
KBTBD11, KCNN2, KCTD3, KIAA0319L, KIF13B, KIF20A, KIF23, KLF15, KLK3, KMT5B, KRT18, LAMA3, LAMC1, LCP1, LIFR, LINC02913, LMOD3, LOC81691, LPAR3, LRIG1, LRR1, LRRFIP2, LSM12, LYAR, LYPLAL1,
MAEA, MAFB, MALL, MAN1A1, MAOA, MAP7D1, MAPK6, MARS2, MBD2, MBOAT2, MCCC2, MCM10, MCM4, MELK, MIPEP, MND1, MOB4, MPZL1, MRPL18, MRPL47, MRTFA, MS4A8, MTFP1, MTHFD1, MTMR9,
MYC, MYO1D, NAALAD2, NDC80, NDP, NDRG1, NEK2, NFIC, NFRKB, NNMT, NOLC1, NUP35, NUP54, OGFR, ORC5, OSR2, OTULINL, P4HA1, PABPC4, PBK, PEX10, PIK3CD, PIP, PLCB4, PLPP1,
PLPP5, PMEPA1, POLE2, POLE3, POLR2A, POLR2M, POLR3GL, PPFIBP1, PPFIBP2, PPID, PPIE, PPM1K, PPRC1, PRIM1, PRR15L, PSMA1, PSMA6, PSMC6, PSMG1, RAB4A, RAC3, RAD21, RELN, RIPOR1, RIPOR2,
RPL6, RPS7, RUVBL1, SASH1, SEMA6D, SERPINI1, SFPQ, SFR1, SGK1, SGK3, SGO2, SH3PXD2A, SHROOM3, SKP2, SLBP, SLC16A14, SLC22A23, SLC22A3, SLC25A3, SLC30A1, SLC33A1, SLC36A1, SLC44A3, SLC5A8, SLX4IP,
SMPDL3A, SNAI2, SNX5, SP8, SPRY1, ST7, STMN4, SYTL2, TACC2, TACC3, TADA2A, TBX3, TCIRG1, TDRD1, TIMM21, TIPIN, TLK1, TM9SF3, TMEM59L, TMEM98, TMPO, TMTC2, TNFRSF19, TPX2, TRIM13,
TRIM48, TSPAN8, TUBA3E, U2AF2, UCHL3, UGT2B11, VPS13A, VWA2, WTAP, XPOT, YWHAB, ZBTB10, ZC3HAV1, ZNF385B, ZNF451, ZNF580, ZPLD1, ZWINT

Gene list: AR-21909140-LNCAP PROSTATE CANCER CELL LINES-HUMAN
Study: PMID:21909140
